Organism: Danio rerio
Source: Alliance of Genome Resources disease annotations
Evidence codes: IEA electronic annotation

Associated genes (1):
- phc1 (polyhomeotic homolog 1): implicated via orthology, IEA based on PHC1 (Hsa)

Disease: primary autosomal recessive microcephaly 11
A primary autosomal recessive microcephaly that has material basis in homozygous or compound heterozygous mutation in the PHC1 gene on chromosome 12p13.
Identifier: DOID:0070287
Synonyms: MCPH11; PHC1-RELATED CONDITION
Parent terms: is a autosomal recessive primary microcephaly
